microRNA set: GO0033673 negative regulation of kinase activity
Species: Mus musculus
Database: miEAA, miRWalk GO mature

microRNAs (17):
mmu-let-7b-5p, mmu-miR-125b-5p, mmu-miR-136-5p, mmu-miR-149-5p, mmu-miR-17-5p, mmu-miR-19b-3p, mmu-miR-223-3p, mmu-miR-26a-5p, mmu-miR-297a-5p, mmu-miR-301b-3p, mmu-miR-324-3p, mmu-miR-340-5p, mmu-miR-34b-5p, mmu-miR-362-5p, mmu-miR-503-5p, mmu-miR-541-5p, mmu-miR-9-5p
